# U-937_cell

Organism: Homo sapiens
Source: Enrichr library Jensen TISSUES
Set type: genes or proteins expressed in a tissue or cell type
Resource: http://tissues.jensenlab.org/

Genes (74):
- ACOT1 (acyl-CoA thioesterase 1)
- AKT1 (AKT serine/threonine kinase 1)
- ANXA5 (annexin A5)
- BCL2L1 (BCL2 like 1)
- C5AR1 (complement C5a receptor 1)
- CASP1 (caspase 1)
- CASP3 (caspase 3)
- CASP8 (caspase 8)
- CASP9 (caspase 9)
- CCL2 (C-C motif chemokine ligand 2)
- CD14 (CD14 molecule)
- CD34 (CD34 molecule)
- CD4 (CD4 molecule)
- CDKN1A (cyclin dependent kinase inhibitor 1A)
- CEBPB (CCAAT enhancer binding protein beta)
- CEBPE (CCAAT enhancer binding protein epsilon)
- CSF2 (colony stimulating factor 2)
- CTSG (cathepsin G)
- CXCL8 (C-X-C motif chemokine ligand 8)
- CYCS (cytochrome c, somatic)
- DIABLO (diablo IAP-binding mitochondrial protein)
- ELANE (elastase, neutrophil expressed)
- F3 (coagulation factor III, tissue factor)
- FCAR (Fc alpha receptor)
- FCER2 (Fc epsilon receptor II)
- FCGR1A (Fc gamma receptor Ia)
- FCGR2A (Fc gamma receptor IIa)
- FOS (Fos proto-oncogene, AP-1 transcription factor subunit)
- HSPA4 (heat shock protein family A (Hsp70) member 4)
- ICAM1 (intercellular adhesion molecule 1)
- IFNA1 (interferon alpha 1)
- IFNB1 (interferon beta 1)
- IFNG (interferon gamma)
- IL10 (interleukin 10)
- IL1A (interleukin 1 alpha)
- IL1B (interleukin 1 beta)
- IL2 (interleukin 2)
- IL4 (interleukin 4)
- IL6 (interleukin 6)
- IRF1 (interferon regulatory factor 1)
- ITGAL (integrin subunit alpha L)
- ITGAM (integrin subunit alpha M)
- ITGAX (integrin subunit alpha X)
- ITIH4 (inter-alpha-trypsin inhibitor heavy chain 4)
- JUN (Jun proto-oncogene, AP-1 transcription factor subunit)
- LDB3 (LIM domain binding 3)
- MAP2K1 (mitogen-activated protein kinase kinase 1)
- MAP2K7 (mitogen-activated protein kinase kinase 7)
- MAPK1 (mitogen-activated protein kinase 1)
- MAPK3 (mitogen-activated protein kinase 3)
- MAPK8 (mitogen-activated protein kinase 8)
- MCL1 (MCL1 apoptosis regulator, BCL2 family member)
- MLLT10 (MLLT10 histone lysine methyltransferase DOT1L cofactor)
- MMP9 (matrix metallopeptidase 9)
- MYC (MYC proto-oncogene, bHLH transcription factor)
- NFKBIA (NFKB inhibitor alpha)
- PARP1 (poly(ADP-ribose) polymerase 1)
- PLA2G4A (phospholipase A2 group IVA)
- PLAU (plasminogen activator, urokinase)
- PLAUR (plasminogen activator, urokinase receptor)
- PLG (plasminogen)
- RARA (retinoic acid receptor alpha)
- RUNX1 (RUNX family transcription factor 1)
- SELE (selectin E)
- SERPINB2 (serpin family B member 2)
- SPI1 (Spi-1 proto-oncogene)
- STAT1 (signal transducer and activator of transcription 1)
- TGFB1 (transforming growth factor beta 1)
- TLR4 (toll like receptor 4)
- TNF (tumor necrosis factor)
- TNFRSF1A (TNF receptor superfamily member 1A)
- TP53 (tumor protein p53)
- VCAM1 (vascular cell adhesion molecule 1)
- XIAP (X-linked inhibitor of apoptosis)
